Disease: congenital disorder of glycosylation Iy
Species: Xenopus laevis
Database: Alliance of Genome Resources disease annotations
Description: A congenital disorder of glycosylation I that is characterized by neurologic abnormalities (global developmental delay in language, social skills and fine and gross motor development, intellectual disability, hypotonia, microcephaly, seizures/epilepsy), facial dysmorphism (deep set eyes, large ears, hypoplastic vermillion of upper lip, large mouth with widely spaced teeth), feeding problems often due to chewing difficulties and aversion to food with certain textures, failure to thrive, gastrointestinal abnormalities (reflux or vomiting) and strabismus and has material basis in hemizygous mutation in the SSR4 gene on chromosome Xq28.
Identifier: DOID:0080574
Synonyms: CDG1Y; CDG IY; CDGIy; congenital disorder of glycosylation 1y; congenital disorder of glycosylation type 1Y; congenital disorder of glycosylation, type Iy
Parent terms: is a congenital disorder of glycosylation type I; is a X-linked recessive disease
Evidence codes: IEA electronic annotation

Associated genes (2):
- ssr4.L (signal sequence receptor, delta L homeolog): implicated via orthology, IEA based on SSR4 (Hsa)
- ssr4.S (signal sequence receptor, delta S homeolog): implicated via orthology, IEA based on SSR4 (Hsa)
